# DOT1L (DOT1 like histone lysine methyltransferase)

Organism: Homo sapiens
Source: ChEA3 tissue library, urinary
Content: genes co-expressed with the factor in samples of this tissue

Co-expressed genes (300):
REXO1, DRD4, FBRSL1, CIC, CAPN15, RFX1, CBARP, MAP2K7, SCAF1, GPSM1, PRR12, KMT2B, BICRA, ARHGAP39, ADGRL1, SKI, TCF3, P2RY11, TNRC18, CASKIN1, ANKRD11, GIGYF1, GRIN3B, ZNF787, MAP3K10,
TMEM240, WIZ, DUSP8, PAK4, ZNF865, MBD3, PELP1, SAMD1, DMWD, HCFC1, PRRC2A, ZNF316, FBRS, SETD1A, DCAF15, SYMPK, FBXL19, CC2D1A, CLASRP, TMEM201, ZC3H4, MAP1S, CHERP, PPP2R3B, ZNF282,
SBF1, SRRT, DENND4B, DUS3L, MTA1, APC2, MED25, ADAMTS13, CSNK1G2, SH2B2, ZNF579, ASXL1, GMEB2, ADAT3, PKD1P6, AXIN1, RBM10, FOXD1, BRD4, SNAPC4, ZNF703, SETD1B, GATAD2A, SSBP4, TONSL,
NCKAP5L, RAVER1, AMH, CTC-281F24.5, CHTF18, ZNF574, PIDD1, ZBTB17, AJM1, BAHCC1, SMARCA4, DHX34, STRN4, LMTK1, SCRIB, BRSK1, HES4, TMEM259, FAM171A2, GNG13, POLD1, ZNF598, DYRK1B, ULK1, ARHGDIA,
SIN3B, TELO2, ZNF444, NBPF25P, IGHMBP2, RP11-2C24.5, MLLT1, C2CD4C, FASTK, XRCC3, PPRC1, TRIM28, BRF1, TCAP, STK11, FIZ1, SAMD11, TYK2, TJAP1, FGD1, TBKBP1, BCORL1, IRF2BP1, INPP5E, ABHD17A,
PRR7, TSC2, TRIM11, ANKRD13B, ZNF687, CRTC1, UNK, UNKL, CSNK1D, PKNOX2, ILF3, GGA1, ZFPM1, NDOR1, CDK11B, NLGN2, SOCS7, KAT2A, NTN3, NELFA, BRD3, TBPL2, KMT5C, KIF7, CBX8,
ZNF512B, HIC2, DVL1, PROB1, CTB-50L17.10, SMIM45, CPSF1, INTS11, CLDN15, GTPBP3, ANO8, ZC3H18, KHSRP, POLRMT, FZR1, INTS1, MED24, FOXO3B, RP11-424C20.2, GSE1, C1orf159, PKD1, PIAS4, YY1, ADM5,
NPHP4, INSM1, BRAT1, ATXN2L, MED26, TESK1, KCTD15, DMPK, INPPL1, ZNF646, SF3A2, CTU1, EBF4, BTBD2, WHRN, GBX2, LRFN3, PTOV1, FEM1AP2, FSCN1P1, SNRNP70, MEX3D, IRS2, RBM20, BRD1,
GJC2, ZNF414, TBL3, GUCA1B, LRP3, PHRF1, NBPF17P, RANBP3, FKBP4P6, SLC25A1P3, WNK2, ARHGAP33, AC003006.7, ATG2A, MAPK8IP2, ATN1, EEF1A1P2, RPL4P5, ZNF219, LRFN1, MNX1, PANK4, RBM14, SF1, KIF26A,
CAPN10, AC002069.5, SPRN, ISL2, FAM53B, FAM90A14, TENT4A, GRAMD1A, KRI1, EIF4A1P7, CEP131, ADIPOR1P2, NPM1P14, NACC1, SBNO2, PRR18, TIGD5, ACTMAP, MAZ, RSPH6A, NXT1P1, RP11-2C24.9, PRRC2B, RABL6, SPPL2B,
ISYNA1, NBPF13P, CDAN1, SRF, DHX30, TBC1D10B, SPINDOC, SOX12, AC009299.5, SART1, TUBBP1, ESRRAP1, GNL1, TEX22, ZNF142, CNTROB, GBP1P1, TNPO2, PDCD7, PBX2P1, RP11-261C10.7, SCNN1D, HMGB2P1, MEGF8, FAM193B,
USP42, SEC16A, GJD2, CCAR2, HOXD11, RNPS1P1, EDC3, PIM3, HMX1, MIER2, AKAP8L, GAPDHP2, ACAP3, ACTBP8, EHMT2, ELL, B4GALNT4, PHF13, RHOT2, FKRP, PLEKHG2, ERF, LRCH4, VARS2, CBX4
